Set: NCI-H446
Species: Homo sapiens
Database: Harmonizome dataset Klijn et al., Nat. Biotechnol., 2015 Cell Line Gene Mutation Profiles
Description: disease: carcinoma; small cell lung cancer (lung primary) (Cell Line Ontology, CLO_0008088)
Set type: cell line
Association: gene-cell line associations by mutation of gene in cell line
Measurement: single nucleotide polymorphism by microarray

Genes (258):
ZKSCAN8, NRP1, PHF23, SCARF2, SNAP91, ZNF217, STARD9, LBR, NCOR2, CACNA1C, PNPLA2, ADAT2, PDZD7, GRID2, CCPG1, ZNF529, ANKRD26, WBP1L, PDE1A, CAMSAP3, TOP3A, VGF, ZYG11B, ATRN, ACVR2B,
MTOR, AMOTL1, NAV3, PALS1, MN1, ANKRD13D, PTPRZ1, PBRM1, P2RX6, MYBPC1, ABCC1, SRF, JAM2, SETBP1, WDTC1, FBF1, NAPG, JADE1, UNC13A, PDIA6, TRIM44, CARS1, EFTUD2, TOPBP1, OSBPL5,
ZNF649, KLHL9, IFT20, SOX9, PRKDC, PRSS12, ENO2, NF1, UTP20, PRPF6, GGA2, SCARB1, USP6NL, KCNA5, MEGF8, EDEM2, SLC5A10, NUP210, HELZ2, DENND5B, FKBP10, IFT122, AFG1L, GRIN2B, CCDC34,
ZNF875, ITGB1, SHANK3, DAP, ARHGEF16, SYT1, RAB3IP, CDKN1B, ZDBF2, KCNA2, TCHH, SF3A2, UBR5, FXR1, TRIO, IGF1R, FHOD3, CSNK2A3, ATP13A2, HIRIP3, CTNNA2, TRIM56, ANKS1B, IL17RA, NR4A1,
SERPINB8, LGR5, RANBP9, NALCN, MEPCE, BFSP1, SMR3A, ABCA3, AKAP13, TOPORS, SLC4A1AP, CNDP2, PTPN13, USP16, PPP1R9A, ATP2B2, ZFHX4, SLC38A5, CDH10, AXL, KTN1, KLHDC3, WASHC5, TAF1L, UBTD2,
TTL, TIGD2, ADGRL3, ANKRD12, ADAMTS1, PLEKHG2, CRISPLD1, CPSF1, PPP1CB, SPR, LRP1B, MED17, AK2, MPPED1, ITPK1, ZNF555, KAT5, TM9SF3, KCNB1, RPN2, MON2, ZXDB, NIPA1, KIF1B, TLN2,
WDR1, UBR4, SMARCC1, HIF1A, DACT3, DYM, GRIA2, DOCK7, LAMA5, CACNA1H, SIK3, LINGO2, FBXW7, SIPA1, NBN, ZNF264, RELB, SFXN5, NFYA, OTX1, NEURL4, TXNDC12, PTCH1, RIMS1, LRRC8C,
KLHL20, DHX16, LTC4S, SLC2A13, CECR2, SORBS1, KIF6, PHRF1, NLGN1, ATRX, BDKRB1, SESN3, ARHGEF26, ZNF804A, MINDY2, DUSP16, KRR1, DYNC1H1, NRG3, IGFBP3, TXNRD2, MVD, KLF7, NXPE3, CAP2,
GCC1, NDUFA7, HS6ST1, HDX, PHIP, TMEM168, PPP4R3A, DLGAP3, TP53, TMEM121B, SS18, HSPG2, ARMCX4, LIMK2, PIK3C2B, TFEB, TLCD3B, ZBTB10, ZNF507, NRCAM, KIF21B, GABRB3, ZSCAN16, FBXO33, RAB11FIP1,
GJC1, PMAIP1, PLEKHG1, ZNF197, AARS2, NAT14, GRIN3A, SEC16B, TIAM1, SOX5, CDK5R2, GUCY1A1, FURIN, MSL2, KMT2D, STBD1, KANK2, BANK1, GON4L, PTGFRN, PTPRO, CENPN, IPO13, MYT1L, DISP2,
PDCD11, DSCAML1, ERBIN, POLR3E, KMT2C, NCKAP1, PCLO, TRPM7
